# Kidney progenitor cells

Organism: Mus musculus
Source: PanglaoDB
Organ: Kidney
Germ layer: Mesoderm

Other markers (7):
Cited1, Eya1, Osr1, Pax2, Sall1, Six2, Wt1
